# KYAE-1

Organism: Homo sapiens
Source: Enrichr library DepMap CRISPR GeneDependency CellLines 2023
Set type: genes whose CRISPR knockout reduces the fitness of a cancer cell line
Resource: https://depmap.org/

Genes (301):
AADAT, ADAM17, ADSS2, AHCYL1, ALDOC, ALG5, AMPD1, ANKRA2, ANKRD52, APH1A, ARHGAP11A, ARID4B, ARL1, ARPP19, ATP2B1, ATP5MJ, ATP6V0D2, ATXN10, AZGP1, BARD1, BBS10, BET1, BRMS1L, C1D, C1orf54,
C3orf62, CACNB1, CARM1, CARS2, CASC3, CCDC30, CCL7, CCNE1, CCR7, CEP126, CEP55, CHKA, CNGA1, CNOT9, COMMD8, COX19, CRIPT, CRYBA1, CS, CSF3, CSNK2A3, CWF19L1, CYP3A43, DAP, DEFB129,
DERL2, DHODH, DHX35, DLD, DNAJB6, DPH1, DYNC1LI1, EED, EEF1A1, EFR3A, EHMT2, EIF5B, EP300, EPC1, EPOP, ERBB2, ERBB3, ERLN, EXOC8, FAM171B, FAM50A, FAR2, FCGR1A, FPGS, GALK2,
GART, GLMN, GMNN, GPATCH1, GRSF1, GSDMA, HAP1, HAPSTR1, HJV, ICE2, IKBKG, INTS4, IPPK, ISCA1, IST1, ISYNA1, ITGB1, ITM2B, JUP, KIAA1143, KIF14, KLF5, KPNA4, KRAS, KRT10,
KRT12, KRT15, KRT222, KRT25, KRT26, KRT28, KRT31, KRT35, KRT8, KRT9, KRTAP16-1, KRTAP17-1, KRTAP21-1, KRTAP29-1, KRTAP3-1, KRTAP4-5, KRTAP9-3, KRTAP9-6, KRTAP9-9, LASP1, LCE1B, LCE1F, LCE2C, LELP1, LENG8,
LIAS, LRRC37B, LUC7L2, LY96, MAJIN, MAP2K4, MAP3K7, MAPK1IP1L, MAPKAP1, MARK1, MCCD1, MCMDC2, MED19, MED23, MED24, MED7, METTL15, MGAT1, MRE11, MRGPRX3, MRPL16, MRPL30, MRPL42, MRPL48, MRPL50,
MRPS35, MSL1, MTFMT, NAA30, NAMPT, NASP, NCOA4, NCOA6, NCOR1, NDE1, NDUFB1, NDUFB5, NDUFB6, NME2, NPM1, NRBF2, NRDC, NSMCE2, NUCB2, ORMDL3, PANK1, PARN, PCGF2, PCMTD2, PDZK1,
PFAS, PHF23, PIGW, PIK3CA, PLXDC1, PNISR, PNPLA8, POGZ, POLR3GL, PPP2R2A, PPP3CB, PPP3R1, PPP6R3, PRCC, PRORP, PSG6, RAB10, RAB11A, RAB18, RAB7A, RALGPS1, RAPGEFL1, RBIS, RBM7, RCN2,
RDM1, RFC1, RFK, RGS13, RICTOR, RNASEK, RNF139, RNF180, RPL13A, RPL15, RPL21, RPL22L1, RPL23A, RPL35A, RPL36A, RPL6, RPL7L1, RPRD2, RPS10, RPS2, RPSA, RRN3, SELENOK, SETDB1, SHLD1,
SHLD2, SINHCAF, SLC22A10, SLC25A25, SLC25A40, SLC2A1, SLC39A10, SLC4A7, SMARCA4, SMG1, SNRPD3, SPAG5, SPAG9, SPANXN2, SPINK14, SPMAP1, SPRR1B, STAMBP, STARD3, STX4, STXBP3, SUCLA2, SUPT20H, SUZ12, SYCP1,
TADA2A, TBX3, TCEAL9, TCF7L2, TEF, THRA, TMEM167A, TMEM41B, TNS4, TPK1, TRAF2, TRMT11, TXNDC9, UBC, UBE2G2, UBE2H, UBE2J1, UBE2Q1, UBE2V1, UBIAD1, UBR2, UCHL5, UFM1, UGT1A5, UGT2B15,
UGT3A2, UNC119, USP14, USP46, UVRAG, VCF2, VPS16, VPS29, VPS36, VPS45, VPS4B, VPS50, WDR36, WDR70, WIPF2, YEATS2, ZC3H13, ZFC3H1, ZMYM1, ZMYND8, ZNF404, ZNF506, ZNF593, ZNF658, ZRANB2,
ZZZ3
